# hypertrophic cardiomyopathy 3

Organism: Drosophila melanogaster
Source: Alliance of Genome Resources disease annotations
Evidence codes: IEA electronic annotation

A familial hypertrophic cardiomyopathy that has material basis in heterozygous mutation in the alpha-tropomyosin gene (TPM1) on chromosome 15q22.

Associated genes (2):
- Tm1 (Tropomyosin 1): implicated via orthology, IEA based on TPM1 (Hsa), Tpm1 (Mmu)
- Tm2 (Tropomyosin 2): implicated via orthology, IEA based on TPM1 (Hsa), Tpm1 (Mmu)

Identifier: DOID:0110309
Synonyms: cardiomyopathy familial hypertrophic 3; CMH3
Parent terms: is a familial hypertrophic cardiomyopathy
